# peroxisome organization

Organism: Nakaseomyces glabratus CBS 138
Source: Gene Ontology annotations
Aspect: biological process
Evidence codes: ISO sequence orthology

A process that is carried out at the cellular level which results in the assembly, arrangement of constituent parts, or disassembly of a peroxisome. A peroxisome is a small, membrane-bounded organelle that uses dioxygen (O2) to oxidize organic molecules.

Genes annotated directly (5):
- PEX29 (Pex29p): acts upstream of or within, ISO PMID:16978390
- PEX4 (E2 ubiquitin-protein ligase peroxin 4): acts upstream of or within, ISO PMID:16978390
- PEX32 (Pex32p): acts upstream of or within, ISO PMID:16978390
- PEX23: acts upstream of or within, ISO PMID:16978390
- PEX25: acts upstream of or within, ISO PMID:16978390

Further genes annotated to more specific terms (15):
PEX19 PEX7 PEX2 PEX3 CAGL0H04455g PEX1 PEX6 PEX14 PEX12 PEX11 PEX5B PEX15 PEX22 PEX5 PEX10

Identifier: GO:0007031
Synonyms: peroxisome organisation
Parent terms: is a organelle organization
Child terms with annotated genes: peroxisome fission (1); ER-dependent peroxisome organization (1); peroxisome inheritance (2); protein localization to peroxisome (15)
